Organism: Mus musculus
Source: Alliance of Genome Resources curated wild-type expression
Aspect: anatomical structure

Genes expressed here (71):
- Aldh1a2 (aldehyde dehydrogenase family 1, subfamily A2): (TS17, RNA in situ) PMID:11472854; (TS17, RNA in situ) PMID:16615129
- App (amyloid beta precursor protein): (TS15, immunohistochemistry) PMID:8207383
- Aqp2 (aquaporin 2): (TS16, immunohistochemistry) PMID:11081612
- Arid5b (AT-rich interaction domain 5B): (TS17, RNA in situ) PMID:11404092; (TS16, RNA in situ) PMID:11404092
- Axin2 (axin 2): (TS17, RNA in situ) PMID:23606270
- Bcl2l1 (BCL2-like 1): (TS17, immunohistochemistry) PMID:15105372; (TS19, RT-PCR) PMID:15105372; 1 more
- Bmp4 (bone morphogenetic protein 4): (TS16, immunohistochemistry) PMID:12619129; (TS15, RNA in situ) PMID:8651889; 5 more
- Bmp7 (bone morphogenetic protein 7): (TS17, RNA in situ) PMID:7605753
- Btd (biotinidase): (TS17, immunohistochemistry) PMID:16107307
- Casp3 (caspase 3): (TS17, immunohistochemistry) PMID:32147304
- Col2a1 (collagen, type II, alpha 1): (TS18, RNA in situ) PMID:8204907; (TS15, RNA in situ) PMID:1879363; 2 more
- Ctnnb1 (catenin beta 1): (TS15, immunohistochemistry) PMID:16452098
- Cyp26a1 (cytochrome P450, family 26, subfamily a, polypeptide 1): (TS15, RNA in situ) PMID:16615129; (TS17, RNA in situ) PMID:16615129; 1 more
- Cyp26b1 (cytochrome P450, family 26, subfamily b, polypeptide 1): (TS15, RNA in situ) PMID:16615129; (TS17, RNA in situ) PMID:16615129
- Cyp26c1 (cytochrome P450, family 26, subfamily c, polypeptide 1): (TS17, RNA in situ) PMID:12915310
- Dlx2 (distal-less homeobox 2): (TS16, RNA in situ) PMID:8098616
- Dlx5 (distal-less homeobox 5): (TS15, RNA in situ) PMID:16806848; (TS17, RNA in situ) PMID:16806848
- Dtna (dystrobrevin alpha): (TS17, immunohistochemistry) PMID:15261837
- Esrp1 (epithelial splicing regulatory protein 1): (TS19, RNA in situ) PMID:29107558; (TS17, RNA in situ) PMID:29107558
- Etv5 (ets variant 5): (TS15, RNA in situ) PMID:11578874
- Eya1 (EYA transcriptional coactivator and phosphatase 1): (TS17, RNA in situ) PMID:15499560; (TS17, knock-in reporter) PMID:18678597
- Fgf10 (fibroblast growth factor 10): (TS17, RNA in situ) PMID:12913075; (TS16, RNA in situ) PMID:23220102; 1 more
- Fut4 (fucosyltransferase 4): (TS16, immunohistochemistry) PMID:8593669
- Gata2 (GATA binding protein 2): (TS17, RNA in situ) PMID:15499560; (TS17, RNA in situ) PMID:20652952; 1 more
- Gata3 (GATA binding protein 3): (TS17, RNA in situ) PMID:23220102; (TS17, RNA in situ) PMID:15499560; 9 more
- Gba1 (glucosylceramidase beta 1): (TS16, RNA in situ) PMID:11749048
- Gsc (goosecoid homeobox): (TS17, RNA in situ) PMID:8101169
- Hes6 (hairy and enhancer of split 6): (TS16, RNA in situ) PMID:11044617
- Hexim1 (hexamethylene bis-acetamide inducible 1): (TS17, RNA in situ) PMID:15172687
- Hmx3 (H6 homeobox 3): (TS15, RNA in situ) PMID:10654602
- Id1 (inhibitor of DNA binding 1, HLH protein): (TS19, RNA in situ) PMID:8989524
- Id2 (inhibitor of DNA binding 2): (TS19, RNA in situ) PMID:8989524
- Id3 (inhibitor of DNA binding 3): (TS19, RNA in situ) PMID:8989524; (TS16, RNA in situ) PMID:35320729
- Isl1 (ISL1 transcription factor, LIM/homeodomain): (TS17, immunohistochemistry) PMID:31918020; (TS17, immunohistochemistry) PMID:24709358
- Itga3 (integrin alpha 3): (TS17, immunohistochemistry) PMID:11891657
- Itga6 (integrin alpha 6): (TS17, immunohistochemistry) PMID:11891657
- Itgb4 (integrin beta 4): (TS17, immunohistochemistry) PMID:11891657
- Jag1 (jagged 1): (TS17, immunohistochemistry) PMID:32147304; (TS19, immunohistochemistry) PMID:32147304; 1 more
- Lfng (LFNG O-fucosylpeptide 3-beta-N-acetylglucosaminyltransferase): (TS15, RNA in situ) PMID:15084464; (TS15, RNA in situ) PMID:12913075; 5 more
- Lingo1 (leucine rich repeat and Ig domain containing 1): (TS17, RNA in situ) PMID:18297755; (TS18, RNA in situ) PMID:18297755
- Lmx1a (LIM homeobox transcription factor 1 alpha): (TS19, immunohistochemistry) PMID:32147304; (TS17, immunohistochemistry) PMID:32147304
- Map3k5 (mitogen-activated protein kinase kinase kinase 5): (TS17, RNA in situ) PMID:17602894; (TS15, RNA in situ) PMID:17602894
- Mki67 (antigen identified by monoclonal antibody Ki 67): (TS17, immunohistochemistry) PMID:24709358
- Myo7a (myosin VIIA): (TS17, RNA in situ) PMID:9278160; (TS17, immunohistochemistry) PMID:11506947; 3 more
- Nav2 (neuron navigator 2): (TS15, RNA in situ) PMID:15158073
- Neurod1 (neurogenic differentiation 1): (TS15, RNA in situ) PMID:15084464; (TS18, RNA in situ) PMID:15084464; 10 more
- Neurog1 (neurogenin 1): (TS17, RNA in situ) PMID:15817220
- Nr2f1 (nuclear receptor subfamily 2, group F, member 1): (TS15, RNA in situ) PMID:15907456
- Otog (otogelin): (TS17, immunohistochemistry) PMID:11506947; (TS19, immunohistochemistry) PMID:11506947
- Otx1 (orthodenticle homeobox 1): (TS17, RNA in situ) PMID:15084464; (TS17, RNA in situ) PMID:33795231
- Pax2 (paired box 2): (TS19, immunohistochemistry) PMID:11793341; (TS19, immunohistochemistry) PMID:30410537; 7 more
- Pdgfa (platelet derived growth factor, alpha): (TS15, knock-in reporter) PMID:25166724
- Plagl2 (pleiomorphic adenoma gene-like 2): (TS15, RNA in situ) PMID:16193498; (TS17, RNA in situ) PMID:16193498
- Prrx2 (paired related homeobox 2): (TS17, RNA in situ) PMID:1680375
- Pthlh (parathyroid hormone-like peptide): (TS19, RNA in situ) PMID:8840192
- Rbpj (recombination signal binding protein for immunoglobulin kappa J region): (TS15, immunohistochemistry) PMID:32147304
- Ret (ret proto-oncogene): (TS15, RNA in situ) PMID:8306871
- Scube3 (signal peptide, CUB domain, EGF-like 3): (TS17, knock-in reporter) PMID:20957652; (TS19, knock-in reporter) PMID:20957652; 1 more
- Six1 (sine oculis-related homeobox 1): (TS17, RNA in situ) PMID:15499560; (TS17, knock-in reporter) PMID:12834866
- Six2 (sine oculis-related homeobox 2): (TS17, immunohistochemistry) PMID:9551859
- Sox10 (SRY (sex determining region Y)-box 10): (TS19, RNA in situ) PMID:11113541; (TS16, knock-in reporter) PMID:19748502
- Sox2 (SRY (sex determining region Y)-box 2): (TS15, immunohistochemistry) PMID:32147304; (TS15, immunohistochemistry) PMID:30410537; 3 more
- Sox9 (SRY (sex determining region Y)-box 9): (TS17, immunohistochemistry) PMID:9119111; (TS17, immunohistochemistry) PMID:19427409; 2 more
- Sp5 (trans-acting transcription factor 5): (TS16, RNA in situ) PMID:35320729
- Spred2 (sprouty-related EVH1 domain containing 2): (TS15, knock-in reporter) PMID:20882678
- Stra6 (stimulated by retinoic acid gene 6): (TS15, RNA in situ) PMID:9203140
- Tbx1 (T-box 1): (TS17, knock-in reporter) PMID:12913075; (TS18, RNA in situ) PMID:15084464; 6 more
- Tbx2 (T-box 2): (TS17, immunohistochemistry) PMID:33795231; (TS15, immunohistochemistry) PMID:33795231; 2 more
- Tbx3 (T-box 3): (TS17, immunohistochemistry) PMID:33795231; (TS15, immunohistochemistry) PMID:33795231
- Usp8 (ubiquitin specific peptidase 8): (TS17, immunohistochemistry) PMID:20633544
- Wnt6 (WNT family member 6): (TS15, RNA in situ) PMID:16806848; (TS17, RNA in situ) PMID:16806848

Structure: otocyst epithelium
Identifier: EMAPA:16671
Parent terms: is a inner ear epithelium; part of otocyst
